Organism: Mus musculus
Source: Gene Ontology annotations
Aspect: cellular component
Evidence codes: IEA electronic annotation

Genes annotated directly (3):
- Spaca7 (sperm acrosome associated 7): located in, IEA
- Spata31 (spermatogenesis associated 31): located in, IEA
- Zp3r (zona pellucida 3 receptor): located in, IEA

GO term: acrosomal lumen
The volume enclosed within the acrosome membrane.
Identifier: GO:0043160
Parent terms: is a secretory granule lumen; is a lysosomal lumen; part of acrosomal vesicle
